SMURF2 (Homo sapiens): relations recorded in MSigDB transcription factor motif sets

SMURF2 has its expression controlled by FOXF2; FOXO4; GTF2A1; GTF2A2; KLF12; PDX1; TCF3; VSX1; ZEB1.